Organism: Homo sapiens
Source: Harmonizome dataset DGIdb Drug Targets 2026
Set type: drug
Association: protein-drug associations by data aggregation and curation
Measurement: association by data aggregation

Genes (20):
LZTR1, F5, EGFR, CYP2A6, CTNNB1, ABCG2, STAT3, HLA-B, IL6, ROS1, ERBB2, MET, NRAS, BRAF, PTEN, ABCB1, ALK, PIK3CA, CYP2C9, TP53

Gene list: OSIMERTINIB
Link: https://dgidb.org/results?searchType=drug&searchTerms=OSIMERTINIB
